Relations of Homo sapiens SULT2B1 in MSigDB transcription factor motif sets, through Pathway Commons

SULT2B1 has its expression controlled by ATF3; HNF4A; MAZ; MYOD1; NHLH1; REPIN1; TCF3; TFAP4.